Disease: braddock-carey syndrome 2
Species: Homo sapiens
Database: GenCC gene-disease validity submissions
Identifier: MONDO:0859570

Genes (1):
- KIF15 (kinesin family member 15): limited (unknown, Labcorp Genetics (formerly Invitae)) PMID:28150392 PMID:31785789; limited (autosomal recessive, PanelApp Australia) PMID:28150392
